glucan 1,3-alpha-glucosidase activity
Sus scrofa, Gene Ontology annotations

Catalysis of the hydrolysis of terminal (1->3)-alpha-D-glucosidic links in 1,3-alpha-D-glucans.

Identifier: GO:0033919
Parent terms: is a alpha-glucosidase activity
Aspect: molecular function
Evidence codes: IBA biological aspect of ancestor; IEA electronic annotation; ISS sequence or structural similarity

Genes annotated directly (1):
- GANAB (glucosidase II alpha subunit): enables, IEA; ISS; IBA
